Organism: Mus musculus
Source: Alliance of Genome Resources curated wild-type expression
Aspect: anatomical structure

Genes expressed here (3):
- Ctsk (cathepsin K): (TS28, northern) PMID:8814310
- Efemp2 (epidermal growth factor-containing fibulin-like extracellular matrix protein 2): (TS28, knock-in reporter)
- Thsd4 (thrombospondin, type I, domain containing 4): (TS27, immunohistochemistry) PMID:19940141

Structure: pinna cartilage
Identifier: EMAPA:35158
Parent terms: is a sensory organ cartilage; is a elastic cartilage; is a outer ear cartilage; part of pinna
